# Rhinovirus C 3D

Organism: Homo sapiens
Source: Enrichr library Virus-Host PPI P-HIPSTer 2020
Set type: human proteins that interact, or are predicted to interact, with a virus or viral protein
Resource: http://phipster.org/

Genes (27):
BRCA1 CAND1 CDK2 CUL1 CUL3 CYC1 ELAVL1 ESR1 FN1 GBP4 GRB2 GSK3B HSPA4 ING2 KDM1A NPM1 RCOR1 SESN1 SESN3 SFN SKP1 SNX6 TCERG1 TP53 UBC
UBD YWHAH
